Organism: Homo sapiens
Source: Harmonizome dataset Pathway Commons Protein-Protein Interactions
Set type: interacting protein
Association: protein-protein associations from low-throughput or high-throughput protein-protein interaction data
Measurement: association by data aggregation

Genes (7):
B4GALT1, CRYAA, CRYAB, H2BC21, H3C15, HSPA8, UBC

Gene list: LALBA
lactalbumin, alpha-. This gene encodes alpha-lactalbumin, a principal protein of milk. Alpha-lactalbumin forms the regulatory subunit of the lactose synthase (LS) heterodimer and beta 1,4-galactosyltransferase (beta4Gal-T1) forms the catalytic component. Together, these proteins enable LS to produce lactose by transfering galactose moieties to glucose. As a monomer, alpha-lactalbumin strongly binds calcium and zinc ions and may possess bactericidal or antitumor activity. A folding variant of alpha-lactalbumin, called HAMLET, likely induces apoptosis in tumor and immature cells. [provided by RefSeq, Jul 2008] (NCBI Entrez Gene Database, 3906)
Link: http://www.ncbi.nlm.nih.gov/gene/3906
